Organism: Homo sapiens
Source: Rat Genome Database disease ontology annotations
Evidence codes: EXP inferred from experiment; IAGP association of genotype and phenotype

Genes annotated directly (1):
- SF3B4 (splicing factor 3b subunit 4): EXP from CTD; IAGP from ClinVar; IAGP from OMIM; 6 more

Disease: Nager acrofacial dysostosis
An acrofacial dysostosis characterized by underdeveloped cheek bones, very small lower jaw, cleft palate, defects in the middle ear, absent eyelashes, and a notch in the lower eyelids called a coloboma, in children.
Identifier: DOID:5768
Synonyms: acrofacial dysostosis 1, Nager type; Acrofacial Dysostosis, Nager Type; AFD; AFD1; AFD, Nager type; Mandibulofacial dysostosis, Treacher Collins type, with limb anomalies
Parent terms: is a acrofacial dysostosis; is a Mandibulofacial Dysostosis
